# neuronal stem cell population maintenance

Organism: Danio rerio
Source: Gene Ontology annotations
Aspect: biological process
Evidence codes: IEA electronic annotation; IMP mutant phenotype; ISS sequence or structural similarity

Any process in by an organism or tissue maintains a population of neuronal stem cells.

Genes annotated directly (3):
- cdh2 (cadherin 2, type 1, N-cadherin (neuronal)): involved in, ISS
- fezf2 (FEZ family zinc finger 2): acts upstream of or within, IMP PMID:25319688
- notch1b (notch receptor 1b): acts upstream of or within, IMP PMID:23863484

Genes annotated directly: involved in, IEA (6):
- her15.2 (hairy and enhancer of split-related 15, tandem duplicate 2)
- her4.4 (hairy-related 4, tandem duplicate 4)
- her2 (hairy-related 2)
- her4.3 (hairy-related 4, tandem duplicate 3)
- her4.2 (hairy-related 4, tandem duplicate 2)
- her4.5 (hairy-related 4, tandem duplicate 5)

Identifier: GO:0097150
Parent terms: is a stem cell population maintenance
